# Rienhoff syndrome

Organism: Homo sapiens
Source: GenCC gene-disease validity submissions

Genes (1):
- TGFB3 (transforming growth factor beta 3): moderate (autosomal dominant, Ambry Genetics); strong (autosomal dominant, Genomics England PanelApp); strong (autosomal dominant, Illumina) PMID:1955457 PMID:7493021; strong (autosomal dominant, Labcorp Genetics (formerly Invitae)) PMID:23824657 PMID:24798638; 2 more

Identifier: MONDO:0014262
